Phenotype: increased mRNA poly(A) tail uridylation
Species: Schizosaccharomyces pombe
Database: PomBase single-locus phenotype annotations
Description: A cellular process phenotype observed in the vegetative growth phase of the life cycle in which the addition of one or more uridylyl residues to the poly(A) tails of mRNA molecules occurs to a higher extent than normal.
Identifier: FYPO:0008335
Parent terms: is a increased RNA modification

Genes whose perturbation gives this phenotype (3):
- edc1 (protein Edc1): edc1delta (deletion, Other) PMID:39333464
- exo2 (exonuclease II Exo2): exo2delta (deletion, Other) PMID:39333464
- lsm1 (mRNA-decapping complex subunit Lsm1): lsm1delta (deletion, Other) PMID:39333464
